# PMC7981264-NIHMS1666748-supplement-1666748 Supp Data9.xlsx-Terms With Genes Dn Grade LUAD-Symbol

Organism: Homo sapiens
Source: Enrichr library Rummagene signatures
Set type: gene sets mined from supplementary tables of open-access papers
Resource: https://rummagene.com/

Labelled down (865):
AKR7A2, RNASE4, NAAA, ANK2, PRXL2B, PRKRA, ANXA9, MAGI3, SEC14L4, SERPINB6, TKFC, SFTPA2, PRG4, MGLL, PLA2G1B, TNS1, LIMD1, HMCN1, MMP28, RGCC, ABAT, GEM, C1QTNF7, CACNA2D2, LTBP2,
PRDM16, EML2, SERGEF, CAB39L, KCTD18, MMRN1, CCDC78, CA2, ECHDC1, RNPEP, MATN2, SERPINF2, MLPH, SFTPB, DNAJB13, COP1, RAMP3, PTP4A2, NPRL3, EHD3, GSTA3, CLYBL, NHLRC3, LRRC45, SNTA1,
NAPRT, CPQ, GSTT1, ANGPT1, IFT81, PZP, LLGL2, PLA2G4F, CORO2B, LIMS1, H1-0, ABI2, PPL, BPNT1, FLRT3, PTPRU, AK1, CDKN1B, MTR, GMPR2, AGER, MSLN, IFT38, IRX5, MLLT3,
STARD10, HYI, TBCK, TNXB, NCKAP1, MAGI2, CRIP2, CDC42EP4, STK25, ZBTB16, TTC38, LIMCH1, RSU1, CLMN, AGO1, RGN, HMGN2, NEBL, GORAB, COL4A1, PHLDA3, TAPT1, PTPN3, TBX2, DES,
PTGDS, NEIL2, LTBP4, MAPRE2, CYB5R3, DPYSL2, CCN5, PRKAG1, SYNC, DMD, SRPX, AKR7L, RAB17, PPP2R5A, CMPK1, F9, SYNE1, TGFBR2, CRYAB, TALDO1, COL18A1, ADH4, TBC1D17, PAPPA, PALMD,
EFEMP1, LMNB2, NHSL2, CDH5, WDR24, LDHD, HID1, SLC44A4, SCN7A, WWP2, ITPRID2, IMPA2, NAPA, PAPLN, BROX, FCSK, AHCYL2, KANK1, SBF2, ARHGAP6, HSD17B7, CRACR2B, VPS13D, SH3D19, PLA2G2A,
WWC1, CYTH2, CLDN18, LMNA, GLT8D1, SLC11A2, SOX13, TBC1D22B, SYTL3, AKR1C3, LECT2, MLF1, QSOX1, PACSIN3, TPPP, VAMP2, CES1, ANXA4, MLST8, ARHGEF17, ST6GALNAC1, ARHGAP23, ZBTB20, NR2C2, SCLY,
RBSN, STX6, GFOD1, CIT, WIF1, TRAF4, APCS, MACROD1, RAB27B, SPATA6, CTSF, CAPN8, RABL2A, VEGFD, ARL8B, MECOM, ALDH9A1, ALDH3A1, SNTB2, PLAC9, FARP2, PDZD2, SAXO2, SSC5D, MYH14,
DKK2, IFT140, STXBP1, SPTAN1, AFMID, IFT54, GKAP1, OGN, AGTRAP, ADD2, GSR, PARK7, DHRS3, APOC4, IL33, NPNT, LAMB2, CAVIN1, EPS8L2, AKR1C1, SCYL3, MEGF6, TTR, COBLL1, DLG3,
NSFL1C, TMEM175, HMCES, XPC, APPL2, ZMYND11, ADARB1, ADH7, TM7SF2, DMTN, PSMD5, PCYOX1, TNS2, CEP120, BCAM, ACSS1, CTNND1, LIPA, PYGM, UACA, PYGB, A2M, RPS6KA5, RBPMS, DAG1,
KRT77, CCDC22, AKR1C2, SLC4A2, DCAF6, MYOZ1, DENND2D, TBX4, DUOX1, H2AC8, SMYD3, STX7, GMPR, SETMAR, MUC1, LANCL1, SNCA, PDLIM1, F12, CEP57, ABLIM1, SGSH, HINT3, FERMT2, AGR3,
COA5, MOB2, CSRP2, NEK7, SNX30, HSPG2, HPCAL1, SLC44A2, GATD1, GNG7, SAXO6, NR2F1, CYB5R2, NHERF2, EPB41L1, AK7, RGL1, NBEAL2, BICDL2, GALT, VPS8, BNIP3L, AP2S1, AKR7A3, RIPK4,
SORBS2, DNPEP, BIN3, ODAD3, RNLS, DCN, DLG1, APBB1, AOX1, ACOX2, MYH10, NECTIN4, STXBP4, NUDT16, OFD1, BRPF3, PREX2, TBC1D8, CES1P1, JAK1, MYH11, SEPSECS, UTRN, KEL, GOLPH3L,
WDR19, LDB3, KRT4, ERI3, PLA2G10, TOM1L2, PTPRM, POLR3H, STK33, PLIN4, COQ8A, SMTN, NTN4, GPD1L, NIT1, YPEL2, NMRK1, BTD, SCUBE1, GSTM5, PODN, TRIOBP, PLCH1, GUCY1A2, DSTYK,
AGA, ASAH1, PCDH1, ARNT, HSPA12B, TGFBR3, DDAH1, CHRDL1, CYB5R1, PLCD1, PBXIP1, LRRC46, AK8, BOK, CES2, FLOT2, SYTL1, SERPINC1, RAB25, ABCA6, GFUS, MPRIP, IFT20, ALDH1A1, NMNAT3,
PEF1, ADAMTSL3, LRRC57, WDR35, TINAGL1, IFT122, TJP3, CRTAC1, HDHD2, ALDH2, CXCL17, PRKAR2A, RRAS, MASP2, TEKT1, PPIP5K1, PID1, BMP5, KAT7, TOLLIP, POLI, SPA17, CAP2, DPT, PLD3,
CLIC3, AGRN, OTC, OCLN, ILK, ANKFY1, CDC42BPA, AHCYL1, ALDH1A2, RBPMS2, TPSB2, RNASE1, PRKN, ARHGAP44, SMAD2, MTOR, PLCL1, MAST2, MIOS, NIF3L1, TMEM63A, TMEM163, CGNL1, GIPC2, CLIC6,
SYNM, ABLIM2, ITGA9, CELF2, ANG, CYGB, HSD17B6, MAST4, VWA1, PPP1R12C, CXADR, USP6NL, DSTN, FER, ADAMTSL5, FBXW5, CPA3, RILP, ABCA8, GNAZ, TPPP3, IFT57, PTPRK, CECR2, NRIP2,
ISOC1, PNMA2, PLLP, TBX5, GLYR1, SHROOM4, CENPV, TEKT2, FHL1, H2AC20, CCDC187, APOC3, PLVAP, PEAK1, TMOD1, EML1, PTPN13, ABLIM3, IMPACT, NFIB, HSPB6, PHIP, MOCS1, BGN, EPB41,
DNAI2, PEBP1, IRF6, FAT4, ACSM3, ABCC4, TPSAB1, IRX2, CD81, RFXANK, MSRB2, KRT75, STAT3, SHMT1, HGD, H1-10, CZIB, DIAPH2, EPM2A, HAAO, MGP, SVEP1, CEP135, CAPN9, UNC13B,
MAOA, SPTA1, LDLRAP1, AGT, ARHGEF37, NEO1, THSD4, DGKQ, NIT2, RALGAPA2, SEPHS1, ADAMTSL2, SH3BGRL2, DNALI1, SMARCC2, AHSP, TRIM68, SLC27A3, PLEKHA7, PRKAA1, LAMA3, MMP23B, RPS6KA2, CAV1, NME5,
PLXNA2, SLPI, SYNPO, DTNA, ANKMY2, HDGFL3, CELSR1, PRKAB1, SPTBN4, WDR48, USP54, GUCY1B1, PARVA, CHIT1, WDR13, HDAC6, MUSTN1, AOC3, PPBP, GSTA1, GPX3, BCKDHB, PRKAR2B, PACRG, DTNB,
SERPINA5, ACADVL, NAXD, SUSD2, KIF16B, SLC44A3, KREMEN2, PDE5A, PRDX6, MAST3, COL4A3, LHPP, CLIC5, ATP1B1, TTC7B, TAGLN2, ANK1, PKN2, PXMP4, EFHC1, ME1, ATP8A1, MAPRE3, NHSL3, PDLIM2,
AGO4, ARHGEF16, FABP4, SLC22A3, CDC42BPB, STAT6, TBC1D22A, HDAC5, KIF13A, CA1, HSPA12A, MMRN2, CTNNA1, DYNC2H1, SPR, RSPH9, SPNS2, TANC1, SOD3, RABL2B, MCF2L, PRDX5, PACSIN2, PBX1, GDAP2,
GDF10, GLOD4, CNRIP1, ARPC1A, ARFGEF3, RRAS2, BANF1, RBBP9, EMCN, ADH1A, ARHGEF26, FUCA1, NCALD, SCUBE2, DAPK2, ADH5, NPR3, MAP2K3, BBS2, AFDN, DDI2, HAGH, KIAA0319L, NFIA, FMO5,
ASPA, KIF13B, CALCRL, CTSH, ITIH5, CA3, MYO1A, ESD, FGF2, MTFR1L, AGO3, RPTOR, RMDN2, SIGIRR, ACADM, ODF2, ALDH3B1, ABTB1, PEX16, TTC21B, HNMT, ANO9, USP12, SNX4, SZT2,
H2AC4, DYNC2LI1, CSRP1, CCDC102A, APOD, ADD3, EPB41L4B, GSTA5, OSBP2, OLFML3, NDRG2, SELP, FOXA2, CLEC14A, APOM, FHIP1B, ARAP3, SULT1C2, FHL5, ALAD, SFTPA1, ROBO2, IFT88, RPS6KA1, CAMK2G,
CIRBP, COL6A6, SPACA9, VILL, SPTBN1, VWF, ABI3BP, IFT46, TIPE3, PEBP4, USP40, FERMT1, HSPB7, TAGLN3, PRKG1, TRADD, CTSO, PRKCZ, TSTD1, MAPK3, CAVIN3, ARVCF, SYNPO2, CRYM, COL6A2,
ODAD4, ITGA8, SGSM3, CASZ1, CD34, PTP4A1, LPP, SNX5, KLC4, DUOX2, MYLK, OSCP1, PLCB4, CAVIN2, MUC6, FBH1, CAT, LIPH, PPFIBP2, TBX3, SCARA5, COL4A4, GSTA2, EVPL, HMGCL,
NCK2, PGC, OPHN1, PIK3CA, COL14A1, EPB42, TRAPPC4, EPB41L5, CBY1, IRX3, ALCAM, ELN, HP1BP3, LGALSL, N4BP2L2, ITGA7, CTDSP1, SIDT2, PPP1R13B, SELENBP1, DNAI4, SFTPD, EHD2, EPHX2, PPP1R12B,
OLFML1, CLU, MAOB, SORBS3, KRT72, ALDH3A2, CAPN2, THRA, CORO2A, ARHGAP24, RPS6KA6, HEXA, PLCXD3, BCAS1, KANK2, FBLN5, FGD4, FBLN7, DENND2A, PEX7, IFT74, PBLD, PLEKHH2, THSD7A, CDH1,
ZMYM4, LIMS2, CRYL1, PRUNE1, PIK3C2B, RERG, SACK1E, MPST, ARB2A, ERBB3, BLVRB, TBC1D30, PPP1R14A, LAMA2, MACROD2, DTX3, GAS2L2, NR2F2, MAMDC2, FRZB, MYO1C, NQO1, RAP1GAP, TNXA, ASAP2,
GPD1, VPS45, MYO1D, PPP1R7, ARL6, LMOD1, ADD1, PLXNB2, AKR1C4, DTX4, PALM, AGL, MFAP4, MINDY1, TM7SF3, IDH1, CKB, ENGASE, TAX1BP3, NOSTRIN, PI16, BDH2, ASS1, TUB, PDZD11,
RBL2, LMCD1, PGM5, GSTM1, GALE, TJP2, RUFY3, CMA1, IGSF3, ADH1C, NEGR1, CROCC, OSBPL1A, COMT, ABCA3, VSIG2, SPARCL1, ITPR1, GCC2, PARD3B, PPP1R21, HMGN5, AHNAK, PPDPF, DDAH2,
WDR59, LZTFL1, ARID1B, PRELP, DNAH5, SCGB3A2, STXBP3, IFT80, SBSPON, IFT172, SORBS1, COQ6, ADH1B, MAGI1, CLINT1

Study: PMC7981264
